Cell type: Switched memory B cell(Sw MB), Peripheral blood
Species: Homo sapiens
Database: CellMarker 2.0
Cell Ontology: CL:0000972
Papers: CD4 + CD25 + LAG3 + T Cells With a Feature of Th17 Cells Associated With Systemic Lupus Erythematosus Disease Activity. Frontiers in immunology 2019 (PMID 31354747)
Tissue: Peripheral blood
Condition: normal

Marker genes (2):
- CD19 (CD19 molecule): experiment (PMID 31354747)
- CD27 (CD27 molecule): experiment (PMID 31354747)
